Organism: Mus musculus
Source: Mouse Genome Informatics, Mammalian Phenotype annotations of single-gene genotypes

Genes whose perturbation gives this phenotype (17):
- Brca1 (breast cancer 1, early onset): Brca1<tm4Cxd>/Brca1<tm4Cxd> PMID:16943438; Brca1<tm2Rjbr>/Brca1<tm2Rjbr> PMID:22034435; Brca1<tm2.1Cxd>/Brca1<tm2.1Cxd> PMID:22034435
- Cdk5rap2 (CDK5 regulatory subunit associated protein 2): Cdk5rap2<Gt(RRF465)Byg>/Cdk5rap2<Gt(RRF465)Byg> PMID:20627074; Cdk5rap2<Gt(RRU031)Byg>/Cdk5rap2<Gt(RRU031)Byg> PMID:20627074
- Klf14 (Kruppel-like transcription factor 14): Klf14<em1Cgw>/Klf14<em1Cgw> PMID:26439168
- Tmem67 (transmembrane protein 67): Tmem67<tm1Dgen>/Tmem67<tm1Dgen> PMID:23283079
- Map9 (microtubule-associated protein 9): Map9<tm1.2Bcgen>/Map9<tm1.2Bcgen> PMID:31662330; Map9<tm1.2Bcgen>/Map9<+> PMID:31662330
- Cep135 (centrosomal protein 135): Cep135<em2Mama>/Cep135<em2Mama> PMID:34237032
- Cep250 (centrosomal protein 250): Cep250<em1Glvr>/Cep250<em1Glvr> PMID:35127699; Cep250<tm1b(EUCOMM)Wtsi>/Cep250<tm1b(EUCOMM)Wtsi> PMID:35599622
- 2700049A03Rik (RIKEN cDNA 2700049A03 gene): 2700049A03Rik<tm1.2Arte>/2700049A03Rik<tm1.2Arte> PMID:21750036
- Cep152 (centrosomal protein 152): Cep152<tm1a(EUCOMM)Wtsi>/Cep152<tm1a(EUCOMM)Wtsi> PMID:24706806
- Gadd45a (growth arrest and DNA-damage-inducible 45 alpha): Gadd45a<tm1Ajf>/Gadd45a<tm1Ajf> PMID:10508513
- Dido1 (death inducer-obliterator 1): Dido1<tm2Cmar>/Dido1<tm2Cmar> PMID:21660050; Dido1<tm1Cmar>/Dido1<tm2Cmar> PMID:21660050
- Cdc25a (cell division cycle 25A): Cdc25a<tm1Dvb>/Cdc25a<tm1Dvb> PMID:18936171
- Chordc1 (cysteine and histidine rich domain containing 1): Chordc1<tm1Mbra>/Chordc1<+> PMID:25678499
- Lats1 (large tumor suppressor): Lats1<tm1Noj>/Lats1<tm1Noj> PMID:23230145
- Cpap (centrosome assembly and centriole elongation protein): Cpap<tm1d(EUCOMM)Wtsi>/Cpap<tm1d(EUCOMM)Wtsi> PMID:24706806
- Btrc (beta-transducin repeat containing protein): Btrc<tm1Paga>/Btrc<tm1Paga> PMID:12791266
- Lats2 (large tumor suppressor 2): Lats2<tm1Noj>/Lats2<tm1Noj> PMID:23230145

Further genes annotated to more specific terms (1):
- Cobl (cordon-bleu WH2 repeat)

Phenotype: abnormal centrosome morphology
any structural anomaly of the non-membrane-bound organelle comprised of a core structure (in most organisms, a pair of centrioles) and peripheral material from which a microtubule-based structure, such as a spindle apparatus, is organized; centrosomes occur close to the nucleus during interphase in many eukaryotic cells, though in animal cells it changes continually during the cell-division cycle
Identifier: MP:0030943
Parent terms: is a abnormal microtubule organizing center morphology
Child terms with annotated genes: abnormal pericentriolar material morphology (3)
